aging variant WBPhenotype:0001739
Caenorhabditis elegans, WormEnrichr library RNAi Phenotypes WormBase 2018

Set type: genes associated with a phenotype

Genes (24):
- exc-14 (RING-type domain-containing protein)
- pqn-96 (Prion-like-(Q/N-rich) domain-bearing protein 96)
- hsf-1 (Heat shock transcription factor hsf-1)
- cyp-13A5 (Putative cytochrome P450 CYP13A5)
- kat-1 (Acetyl-CoA acetyltransferase homolog, mitochondrial)
- tbc-7 (Rab-GAP TBC domain-containing protein;TLDc domain-containing protein)
- pals-22 (Retrotrans_gag domain-containing protein)
- sacm-1L (Phosphatidylinositol-3-phosphatase SAC1)
- top-1 (DNA topoisomerase 1)
- srd-42 (Serpentine Receptor, class D (Delta))
- wrn-1 (ATP-dependent helicase wrn-1)
- cua-1 (P-type Cu(+) transporter)
- wip-1 (WH2 domain-containing protein)
- mag-1 (Protein mago nashi homolog)
- hgap-2 (Ral GTPase-activating protein subunit alpha/beta N-terminal domain-containing protein;Rap-GAP domain-containing protein)
- cyp-13A4 (Putative cytochrome P450 CYP13A4)
- daf-16 (Forkhead box protein O)
- acs-20 (long-chain-fatty-acid--CoA ligase)
- unc-60 (Actin-depolymerizing factor 2)
- bar-1 (Beta-catenin/armadillo-related protein 1)
- ptr-23 (SSD domain-containing protein)
- vps-33.1 (Vacuolar protein sorting-associated protein 33A)
- tlf-1 (TATA box-binding protein-like 1)
- pals-25 (Protein containing ALS2cr12 (ALS2CR12) signature)
